# mitotic G2/M transition checkpoint (GO:0044818)

Organism: Danio rerio
Source: FishEnrichr library GO Biological Process 2018
Set type: genes annotated to a Gene Ontology biological process

Genes (13):
- blm (BLM RecQ like helicase)
- cdc6 (cell division cycle 6 homolog (S. cerevisiae))
- chek1 (checkpoint kinase 1)
- dtl (denticleless E3 ubiquitin protein ligase adapter)
- hus1 (HUS1 checkpoint clamp component)
- mre11a (MRE11 homolog A, double strand break repair nuclease)
- mrnip (MRN complex interacting protein)
- msh6 (mutS homolog 6 (E. coli))
- nbn (nibrin)
- orc1 (origin recognition complex, subunit 1)
- rad17 (RAD17 checkpoint clamp loader component)
- ticrr (TopBP1-interacting, checkpoint, and replication regulator)
- topbp1 (DNA topoisomerase II binding protein 1)
